microRNA set: N-acetylglucosamine catabolic process (GO:0006046)
Species: Homo sapiens
Database: miEAA, GO Annotations indirect mature

microRNAs (28):
hsa-miR-1-3p, hsa-miR-106b-5p, hsa-miR-122-5p, hsa-miR-1224-3p, hsa-miR-124-3p, hsa-miR-1260a, hsa-miR-1260b, hsa-miR-139-3p, hsa-miR-26b-5p, hsa-miR-30b-5p, hsa-miR-3157-5p, hsa-miR-34a-5p, hsa-miR-3680-5p, hsa-miR-374a-5p, hsa-miR-3922-5p, hsa-miR-4254, hsa-miR-4267, hsa-miR-4308, hsa-miR-4690-3p, hsa-miR-4691-3p, hsa-miR-4786-5p, hsa-miR-483-3p, hsa-miR-5685, hsa-miR-6736-3p, hsa-miR-6793-3p,
hsa-miR-6856-3p, hsa-miR-7113-3p, hsa-miR-7844-5p
